Disease: Gigantism
Species: Mus musculus
Database: Rat Genome Database disease ontology annotations
Description: The condition of accelerated and excessive GROWTH in children or adolescents who are exposed to excess HUMAN GROWTH HORMONE before the closure of EPIPHYSES. It is usually caused by somatotroph hyperplasia or a GROWTH HORMONE-SECRETING PITUITARY ADENOMA. These patients are of abnormally tall stature, more than 3 standard deviations above normal mean height for age.
Identifier: DOID:9006084
Synonyms: Pituitary Gigantism
Parent terms: is a bone development disease; is a hyperpituitarism; is a Endocrine Bone Diseases
Child terms with annotated genes: Simpson-Golabi-Behmel syndrome type 1 (5); Tatton-Brown-Rahman syndrome (2); Tenorio Syndrome (1); Rahman Syndrome (1); THAUVIN-ROBINET-FAIVRE SYNDROME (1)
Evidence codes: IMP mutant phenotype; ISO sequence orthology

Genes annotated directly (2):
- Ankrd26 (ankyrin repeat domain 26): IMP PMID:18162531
- Nsd1 (nuclear receptor-binding SET-domain protein 1): ISO PMID:16222665

Further genes annotated to more specific terms (10):
- Fibp (fibroblast growth factor (acidic) intracellular binding protein)
- Ptchd1 (patched domain containing 1)
- Dnmt3a (DNA methyltransferase 3A)
- Gpc3 (glypican 3)
- Rnf125 (ring finger protein 125)
- Retsat (retinol saturase (all trans retinol 13,14 reductase))
- H1f4 (H1.4 linker histone, cluster member)
- Med12 (mediator complex subunit 12)
- Ofd1 (OFD1, centriole and centriolar satellite protein)
- Gpc4 (glypican 4)
